Gene set: Microdeletion 15q11.2
Species: Homo sapiens
Database: Enrichr library Rare Diseases GeneRIF ARCHS4 Predictions
Set type: genes associated with a disease
Resource: https://www.ncbi.nlm.nih.gov/gene/about-generif

Genes (200):
GANAB, OSBP, PICALM, DYNC1H1, APLP2, ZFP91, HMGXB3, DOCK4, LHFPL2, HSPA9, NEK6, PDCD6IP, PTPN11, NUP205, ZDHHC5, WAPL, USP12, MAPKAP1, GALNT1, HDLBP, XPOT, UGGT1, NUFIP2, TPM4, G3BP1,
RYK, HEXB, IPO7, IPO5, HNRNPL, EIF3A, UBE2E1, USO1, STRN, LMNB1, UBP1, SRXN1, SCARB2, UBA2, KDM3B, MYOF, MERTK, CANX, RALGAPB, ITPR2, HUWE1, UBE3C, HTT, CKAP5, AFF4,
ARFGEF2, CNOT1, TJP1, PRKDC, UHMK1, TXNRD1, ACTR3, CAMSAP2, MYO1E, SYNCRIP, EFR3A, HEATR1, PKM, PDIA3, ITGB1, SLC39A7, TCF20, EIF3B, SEC61A1, UBQLN1, TNPO1, SND1, ATP2C1, RAB35, NUP153,
CCDC47, XPO1, CSE1L, SLC25A24, CHD4, ACSL3, ARHGAP11A, FAM168B, TMED2, ITGB5, ACTR2, CLTC, SRSF1, LMNB2, GM2A, SPRED1, OPA1, GPR107, SACS, ICE1, NIBAN2, PI4K2B, MEX3C, CCT6A, CEP55,
TEAD1, AFG3L2, DDB1, ASCC3, NSUN2, RAD23B, EPB41L2, PARP4, YES1, HECTD1, PDIA4, FUBP3, CDC42BPB, HS2ST1, LAMP1, PDIA6, KTN1, SERBP1, SLC7A1, CTNNA1, SUPT6H, CALR, GSR, KIF5B, RANBP2,
TRIP12, FAM120A, TREM2, TASOR2, SMC4, EIF4G2, TDRD6, NOP9, CCDC6, DESI2, CTNND1, EIF4G1, SEPTIN10, USP7, CTNNB1, G3BP2, ATP13A3, GNG12, ECPAS, HNRNPU, MLEC, RBM12, ADAM9, WWC2, TM9SF3,
NAA50, IARS2, SLK, PABPC4, AP2B1, PIP5K1A, URI1, ZNF664, AHCTF1, PRPF8, SLCO2B1, PANK3, SSRP1, TWF1, EIF4B, PURB, ANO6, MTOR, UBR5, KPNB1, GTF3C1, BLTP2, CDC50A, STT3B, CAPRIN1,
ICMT, PPP4R3A, LRPPRC, TNS3, VCP, NCKAP1, LRRC59, GNS, TRIO, ETF1, WDR1, ARCN1, HSPD1, DHX9, FEM1B, CLIC4, PLCB3, ATRN, BPNT2, ZDHHC20, DHX15, PPP1CC, MED13, GCN1, YBX1
